Gene set: body wall muscle thin filament variant WBPhenotype:0000781
Species: Caenorhabditis elegans
Database: WormEnrichr library Phenotypes WormBase 2018
Set type: genes associated with a phenotype

Genes (11):
act-1 epi-1 unc-98 unc-52 unc-27 unc-96 unc-82 unc-60 unc-87 unc-78 act-3
